Disease: Arts syndrome
Species: Mus musculus
Database: Alliance of Genome Resources disease annotations
Description: An X-linked disease that is characterized by profound congenital sensorineural hearing impairment, early-onset hypotonia, delayed motor development, mild to moderate intellectual disability, ataxia, and increased risk of infection and has material basis in mutations of the PRPS1 gene.
Identifier: DOID:0050647
Synonyms: ARTS; fatal X-linked ataxia with deafness and loss of vision; lethal ataxia-deafness-optic atrophy; lethal ataxia with deafness and optic atrophy; MRXS18; MRXSARTS
Parent terms: is a syndromic X-linked intellectual disability; is a syndrome; is a Ataxia; is a Deaf-Blind Disorders
Evidence codes: IEA electronic annotation

Associated genes (5):
- Prps1l3 (phosphoribosyl pyrophosphate synthetase 1-like 3): implicated via orthology, IEA based on PRPS1 (Hsa)
- Prpsap1 (phosphoribosyl pyrophosphate synthetase-associated protein 1): implicated via orthology, IEA based on PRS1 (Sce)
- Prps1 (phosphoribosyl pyrophosphate synthetase 1): implicated via orthology, IEA based on PRPS1 (Hsa)
- Prpsap2 (phosphoribosyl pyrophosphate synthetase-associated protein 2): implicated via orthology, IEA based on PRS1 (Sce)
- Pitx2 (paired-like homeodomain transcription factor 2): implicated via orthology, IEA based on PITX2 (Hsa)
